Phenotype: First ray metacarpophalangeal synostosis
Species: Homo sapiens
Database: Human Phenotype Ontology gene annotations
Description: Congenital fusion of the first metacarpal bone with the proximal phalanx of the thumb.
Identifier: HP:0009640
Synonyms: Ankylosis of the metacarpophalangeal joint of the thumb; Fusion of the innermost bone of the thumb with the 1st long bone of hand
Parent terms: is a Metacarpophalangeal synostosis; is a Synostosis of thumb phalanx; is a Synostosis involving the 1st metacarpal

Genes with this phenotype in their diseases (2):
- NONO (non-POU domain containing octamer binding): intellectual developmental disorder, X-linked, syndromic 34 (OMIM:300967, 3/3)
- PQBP1 (polyglutamine binding protein 1): Renpenning syndrome (OMIM:309500)
